indeterminate leprosy
Homo sapiens, Harmonizome dataset DISEASES Text-mining Gene-Disease Association Evidence Scores

A leprosy that is an early form of the disease which causes one to a few hypopigmented or erythematous macules. (Human Disease Ontology, DOID_11851)

Set type: disease
Association: gene-disease associations from automated text-mining of biomedical literature
Measurement: association by text-mining

Genes (8):
- MLLT1 (MLLT1 super elongation complex subunit)
- DEFB1 (defensin beta 1)
- SLC17A5 (solute carrier family 17 member 5)
- HLA-E (major histocompatibility complex, class I, E)
- C4A (complement C4A (Chido/Rodgers blood group))
- MICA (MHC class I polypeptide-related sequence A)
- CD68 (CD68 molecule)
- NPS (neuropeptide S)
